# digestive tract mesoderm development

Organism: Mus musculus
Source: Gene Ontology annotations
Aspect: biological process
Evidence codes: ISO sequence orthology

The process whose specific outcome is the progression of the digestive tract mesoderm over time, from its formation to the mature structure. The digestive tract mesoderm is portion of the middle layer of the three primary germ layers of the embryo which will go on to form part of the digestive tract of the organism.

Genes annotated directly (1):
- Shh (sonic hedgehog signaling molecule): involved in, ISO

Identifier: GO:0007502
Parent terms: is a tissue development; is a animal gross anatomical part developmental process; part of mesoderm development; part of digestive tract development
